Organism: Mus musculus
Source: miEAA, GO Annotations indirect mature

microRNAs (68):
mmu-miR-10a-5p mmu-miR-10b-5p mmu-miR-1195 mmu-miR-1199-5p mmu-miR-124-3p mmu-miR-129-1-3p mmu-miR-129-2-3p mmu-miR-129-5p mmu-miR-1306-5p mmu-miR-149-5p mmu-miR-17-5p mmu-miR-181a-5p mmu-miR-1896 mmu-miR-190a-5p mmu-miR-19a-3p mmu-miR-19b-3p mmu-miR-223-3p mmu-miR-24-3p mmu-miR-26a-5p mmu-miR-290a-5p mmu-miR-292a-5p mmu-miR-297a-5p mmu-miR-297b-5p mmu-miR-297c-5p mmu-miR-298-5p
mmu-miR-301b-3p mmu-miR-3064-5p mmu-miR-3071-5p mmu-miR-3074-2-3p mmu-miR-3085-3p mmu-miR-3087-3p mmu-miR-3089-5p mmu-miR-30e-5p mmu-miR-3110-5p mmu-miR-324-3p mmu-miR-339-5p mmu-miR-340-5p mmu-miR-344d-3p mmu-miR-344e-3p mmu-miR-3470b mmu-miR-3473d mmu-miR-34a-5p mmu-miR-34b-5p mmu-miR-34c-5p mmu-miR-362-5p mmu-miR-369-3p mmu-miR-374b-5p mmu-miR-410-3p mmu-miR-425-5p mmu-miR-451a
mmu-miR-466d-5p mmu-miR-466i-5p mmu-miR-466k mmu-miR-466l-3p mmu-miR-466l-5p mmu-miR-466q mmu-miR-5125 mmu-miR-5135 mmu-miR-665-3p mmu-miR-674-5p mmu-miR-709 mmu-miR-743a-3p mmu-miR-743b-3p mmu-miR-758-3p mmu-miR-7b-5p mmu-miR-804 mmu-miR-876-5p mmu-miR-9-5p

microRNA set: intracellular organelle (GO:0043229)
